Compounds and their targets, DrugCentral
Organism: Geobacillus kaustophilus (strain HTA426)

clofazimine: Uncharacterized oxidoreductase CzcO-like (Q5L2G3; enzyme)
